U2 snRNA 3'-end processing
Homo sapiens, Gene Ontology annotations

Any process involved in forming the mature 3' end of a U2 snRNA molecule.

Identifier: GO:0034474
Synonyms: U2 snRNA 3' end processing
Parent terms: is a snRNA 3'-end processing
Aspect: biological process
Evidence codes: IEA electronic annotation

Genes annotated directly (1):
- INTS1 (integrator complex subunit 1): involved in, IEA
